Organism: Homo sapiens
Source: Enrichr library ChEA 2022
Set type: target genes near binding peaks of a transcription factor in ChIP experiments
Resource: https://maayanlab.cloud/chea3/

Genes (1374):
A4GALT AADAT ABCB6 ABCC1 ABCC11 ABCC12 ABI2 ABL2 ABTB2 ACADS ACBD6 ACO1 ACSBG2 ACSL1 ACSL6 ACTBL2 ACTG2 ACTR2 ACTR3 ACTR3C ACVR2B ADAMTS19 ADAMTSL3 ADARB1 ADCYAP1
ADD1 ADD3 ADK ADRA1B ADRB1 AGA AGAP1 AGPAT3 AGPAT5 AGR3 AGTRAP AHI1 AHNAK2 AIDA AKIRIN2 ALDH8A1 ALG1L2 ALG9 ALLC ALPL AMZ1 ANAPC1 ANGPTL2 ANKRD31 ANKRD33
ANKRD46 ANLN ANXA8 AP1M1 AP2A2 APBA2 APC APEH API5 APOBEC3G APOBEC4 APOL6 ARAP2 ARB2A ARF6 ARG2 ARHGAP26 ARHGEF3 ARHGEF7 ARID1A ARID1B ARID5B ARL3 ARL4C ARL4D
ARL8B ARMC2 ARPP21 ARSJ ARV1 ASAP1 ASCL1 ATAD2B ATG16L2 ATOH8 ATP10D ATP2B2 ATP6V1A ATP6V1C1 ATP8B1 ATXN1 AZI2 B3GALT1 B3GNT2 BACH2 BARHL2 BASP1 BBS12 BCAR3 BCL11A
BCL11B BCL2L11 BCL2L14 BEGAIN BHLHA9 BICD1 BID BLM BMP2K BMP3 BMP7 BMS1 BNC1 BNIP3L BRD4 BRPF3 BTBD8 BTBD9 BTN2A1 C1D C1GALT1 C1QTNF7 C1QTNF9B C2CD4B CA10
CABIN1 CACNA1E CACNB2 CADM2 CALCB CALML3 CALML4 CAMK2D CAP1 CAPN7 CAPSL CAPZA2 CARD11 CARD14 CARD8 CASP14 CASS4 CASZ1 CBL CBLN4 CBX2 CBY1 CCDC102B CCDC12 CCDC149
CCDC34 CCDC39 CCDC60 CCDC69 CCDC91 CCL15 CCL3L3 CCNG1 CCNK CCNL1 CCNY CCR2 CCR4 CCR5 CCR8 CCRL2 CCT8L2 CD163 CD164 CD19 CD1B CD2 CD28 CD2AP CD34
CD44 CD47 CD58 CD82 CD83 CDC27 CDC42BPA CDC6 CDH11 CDH13 CDH16 CDH20 CDH5 CDH6 CDK8 CDKAL1 CDYL CEBPG CELF2 CELSR1 CENPB CES1 CES2 CFHR2 CFHR4
CFL2 CHCHD3 CHD7 CHD9 CHEK2 CHIA CHMP4C CHRD CHRM3 CHST2 CHURC1 CIB4 CISH CKMT1B CLCC1 CLDN23 CLDN9 CLEC16A CLEC3B CLEC7A CLIC5 CLIP4 CLN8 CLNK CLRN3
CLSTN2 CMPK2 CMTM3 CNOT4 COBLL1 COG6 COG7 COL16A1 COL25A1 COL2A1 COL4A1 COL5A2 COL6A3 COL8A1 COLEC12 COPS7B COQ5 COX6C COX7C CPLX2 CPPED1 CPT2 CPVL CRB1 CRBN
CREB3L1 CRH CRHR1 CRTC3 CRY1 CSF2 CSH1 CSNK1G3 CST2 CST7 CTCFL CTH CTLA4 CTNNA1 CTNNA2 CTSC CTSH CUBN CUZD1 CXADR CXCL12 CXCR6 CYTIP DAB2 DAD1
DAGLB DAP DAPL1 DBNL DCAF8 DCK DCLK3 DCTN4 DDX18 DDX42 DEFA4 DEFB110 DEFB134 DENND5A DFFB DGKB DHRS2 DIAPH1 DIO2 DIRAS2 DKK1 DLEU7 DLG1 DLG2 DLX2
DMBX1 DNAH14 DNAH7 DNAH9 DNAJC15 DNTT DOCK4 DOCK5 DPF1 DPF3 DPH5 DPP6 DPPA2 DPYD DRC12 DRD5 DSC3 DSCAM DSCAML1 DSEL DTNBP1 DTYMK DUOX1 DUSP1 DYNLL1
DYNLRB2 DYRK1A EBF1 ECHDC3 EDEM1 EDIL3 EDN2 EDN3 EDNRB EED EFHB EFNA3 EFR3B EHF EHHADH EIF3B EIF3H ELF3 ELFN2 ELK3 ELMO1 ELOVL5 EMB EMCN EMILIN2
EML1 ENC1 ENPP6 ENPP7 ENSA EOMES EPHA2 EPHA3 EPN2 EPS15L1 ERAP2 ERBB4 ESCO1 ESM1 ESRRB ESRRG ESYT3 ETS1 ETV1 ETV4 ETV6 EVI5 EXOC2 EXOC4 EXOC8
EXOG EXOSC2 EXT1 F13A1 F2RL2 FABP6 FADD FAM133B FAM13A FAM168A FAM186B FAM20A FAM3B FAM89A FANCI FANCL FAR2 FARP2 FAT1 FAT3 FBLN5 FBP2 FBXO28 FBXO31 FBXO45
FBXO47 FBXW7 FCGBP FEN1 FER FER1L6 FERMT2 FEZ1 FGD2 FGD5 FGF2 FGGY FIS1 FKBP11 FLCN FLNB FLRT2 FMNL3 FNDC3A FOLR1 FOSL2 FOXB2 FOXI2 FOXJ1 FOXP4
FRG2 FRMD4A FRS2 FSCB FSD1L FTO FUCA1 FUT1 FXYD2 FYN G2E3 GABRA5 GABRB2 GABRB3 GADL1 GAL GALK1 GALNT8 GALR1 GAP43 GAS1 GAS2L3 GATA3 GATA5 GATAD1
GCC2 GCLC GCOM1 GDA GFRA1 GFRA2 GFRA4 GGTLC2 GIMAP4 GIMAP6 GJA3 GK2 GLMN GLOD4 GLS GMDS GNA11 GNAL GNRH2 GOLGA6A GOLGA6L6 GOLT1A GPATCH4 GPC5 GPC6
GPHB5 GPR132 GPR135 GPR137B GPR20 GPR65 GPX2 GPX5 GRB2 GRB7 GRIA1 GRIA2 GRIK1 GRIN2A GRIN2B GRIP1 GSDMC GSG1L GTF2H5 GTF3A GTF3C4 GYPB HACL2 HAPLN2 HBS1L
HCRTR1 HDAC11 HDGFL1 HERPUD2 HGF HHAT HHEX HHIP HHIPL2 HHLA2 HIC1 HIGD1C HIP1R HIVEP3 HMGXB4 HNF4A HOMER2 HOOK1 HOXD1 HPGD HS3ST2 HS6ST1 HS6ST3 HSD17B12 HSPA12A
HSPA13 HTN3 HTR2A HTR5A HTRA3 HUNK IBTK ICA1 ICMT IDO2 IER3 IER3IP1 IER5 IFFO2 IFI30 IFIT3 IFNGR1 IFNK IFT70A IGF2R IKZF2 IL12A IL12B IL15 IL23R
IL33 IL4R IL6R INPP4B INPP5D INPP5F INTU IPO5 IQCF2 IQGAP2 IQSEC1 IRF1 IRF8 IRS1 IRS2 IRX1 IRX4 ISL2 ISX ITGA4 ITGB6 ITGBL1 ITK ITPR2 ITPRIPL1
IVD IVL IYD JAG2 JARID2 JMJD4 JPH2 JPH3 KBTBD11 KBTBD12 KBTBD8 KCNA2 KCNA3 KCNE4 KCNG3 KCNJ2 KCNJ6 KCNK9 KCNMA1 KCNMB2 KCNN2 KCNT2 KCTD12 KCTD4 KCTD7
KDM2B KDM4C KDM5B KDR KHDRBS3 KIAA1614 KIAA1755 KIF26B KIF2B KIF3A KIF4B KIRREL3 KLF12 KLHL8 KLK4 KLRB1 KLRC1 KNTC1 KPNA2 KPRP KRT72 KRTAP25-1 KRTAP26-1 KRTAP6-2 LAMB1
LAMP1 LANCL2 LCE3C LCP2 LEF1 LGALS9C LGR6 LHPP LHX1 LILRB5 LIMA1 LIMD1 LIMS3 LIN7A LIPM LIX1 LLPH LMBR1 LMLN LMNB1 LMO7 LMOD1 LMTK2 LNPEP LPGAT1
LPIN1 LRIG1 LRP12 LRP6 LRRC1 LRRC37A2 LRRC3B LRRC4C LRRC55 LRRC8A LRTM2 LSM3 LTBP1 LY75 LY86 LYPLA2 LYZL2 LZTFL1 LZTS1 MACROD2 MAF MAFA MAFB MAML3 MAN1A1
MAN1A2 MAP2K5 MAP3K14 MAP3K2 MAP3K8 MAPK1 MAPKAP1 MAPRE3 MATN1 MBNL2 MC4R MCFD2 MCTP2 MDGA1 MED15 MED4 MEF2D MEGF9 MEIS2 METAP1 MFHAS1 MGMT MGST2 MICAL2 MICALL2
MIXL1 MLN MMD MN1 MND1 MNDA MNX1 MOB2 MOCS1 MORC3 MPHOSPH9 MRM1 MRPL15 MRPS23 MRPS25 MSGN1 MSRA MSX2 MTHFD1 MTSS1 MTUS2 MUC4 MX2 MYB MYBL2
MYLIP MYLK MYLK4 MYO10 MYO16 MYO1B MYO1G MYO3A MYO3B MYO7A MYO7B MYOM2 MYOZ1 MYT1L N4BP2 NAA16 NAB1 NANP NAV1 NAV3 NBPF4 NBPF6 NCAPG2 NCOA7 NDRG1
NDST3 NEBL NECAB2 NEDD9 NEK10 NEUROD2 NEUROG1 NEUROG3 NFASC NFATC2 NFIA NGEF NGF NINJ2 NKD2 NKX2-6 NKX3-1 NLRP5 NLRP8 NOC3L NOTCH2 NPAS2 NPAS3 NPY NPY5R
NR2E3 NR2F2 NR3C2 NRG1 NRN1 NRP1 NSMCE1 NT5C2 NT5M NTF3 NTRK3 NUDCD1 NUDT14 NUDT16 NUDT18 NUDT19 NUDT4 NUDT5 NUFIP1 NUP153 NUP160 NUP210 NUP98 NUS1 NWD1
NXN OAT OBSCN OCIAD1 OIT3 OLFM2 OLFML2B OLIG3 OMA1 OPCML OR10H2 OR10H4 OR13F1 OR1L1 OR2A14 OR2K2 OR4D6 OR4D9 OR5B12 OR5B17 OR8B4 OSBPL3 OSBPL5 OSCAR OSTC
OTOS OXNAD1 P2RX1 P2RY1 PABPC1 PALLD PAPOLG PAQR3 PARD3 PARD3B PARP11 PBX1 PCDH10 PCDH17 PCDH20 PCDH9 PCGF3 PCMT1 PCP4 PDCL3 PDE3A PDE4A PDE7A PDHA2 PDIA6
PDLIM1 PDS5A PEBP1 PELO PEX1 PFDN1 PFKP PGAP1 PGAP2 PGBD5 PGR PHACTR3 PHF21B PHKB PHLDB1 PHYHD1 PIGL PIGM PIGO PIGU PIK3C2B PIK3C3 PIK3R1 PIK3R6 PIP4K2A
PITPNA PITPNM2 PITX1 PITX2 PKD1L3 PLA2G4C PLAC8L1 PLCB1 PLCL1 PLCL2 PLEKHB1 PLEKHH1 PLOD2 PLXNA2 PLXNA4 PLXNC1 PMM1 PMM2 PNOC PNPT1 POFUT3 POLB POPDC2 POTED POTEF
POTEH PPIA PPM1E PPM1L PPP1R15B PPP1R3B PPP2R1A PPP2R2C PPP2R3A PPP4R1 PRAMEF19 PRDM11 PRDM2 PRDX2 PRDX6 PREX2 PRKACB PRKCB PRKCQ PRL PRMT6 PRMT8 PRNP PROK2 PROKR1
PRPF18 PRPF40B PRPF8 PRPS1L1 PRR20B PRR5L PRSS1 PRSS12 PRTG PSMA6 PTCH1 PTGER2 PTGS1 PTK2B PTP4A2 PTPRD PTPRG PUS7 PWP2 PXDN PYGB PYGO1 QPCT QRICH2 R3HCC1
RAB11B RAB23 RAB24 RAB31 RAB33B RAB35 RAB4A RAD51AP2 RAET1L RAG2 RAI1 RALBP1 RAPGEF1 RASA1 RASEF RASGEF1B RASL11A RASSF10 RB1 RBM19 RBM26 RBMS3 RCN1 RELA RET
REV1 RFPL4B RFX7 RGMA RGPD5 RGR RGS14 RGS2 RGS9 RHCG RHOBTB2 RIMBP3B RIOK3 RIT2 RNF113B RNF144A RNF157 RNF175 RNF216 RNLS RP1 RPL7 RPL7L1 RPRD2 RPS24
RPS6KB2 RPS6KL1 RRAS2 RRP1B RRS1 RSL24D1 RSPO1 RTN4 RTN4IP1 RTP3 RTP4 RUMY1 RUNX2 RXRG RYBP S100Z SAMD12 SASH1 SATB1 SBF2 SCN1A SCO1 SCUBE1 SDC3 SDCCAG8
SEC23IP SEC31B SEC61A2 SERINC5 SERPINA12 SERPINA5 SERPINE2 SERTAD2 SESN3 SETBP1 SFMBT1 SGCD SGIP1 SGMS1 SH2B2 SH3BP2 SH3BP4 SH3BP5 SH3TC2 SHANK2 SHISA4 SHISA5 SHKBP1 SI SIPA1L1
SIPA1L2 SIRT5 SKP1 SLAMF1 SLC10A4 SLC13A2 SLC18A2 SLC1A1 SLC1A3 SLC22A11 SLC22A16 SLC22A25 SLC22A9 SLC24A1 SLC25A1 SLC25A12 SLC25A33 SLC29A3 SLC30A10 SLC30A7 SLC38A8 SLC39A10 SLC39A11 SLC44A5 SLC45A1
SLC4A4 SLC4A7 SLC5A10 SLC5A8 SLC6A6 SLC7A1 SLC9A8 SLC9A9 SLCO2B1 SLCO3A1 SLIT1 SLITRK5 SLITRK6 SMC1B SMC2 SMC6 SMNDC1 SNED1 SNRNP40 SNTB1 SNX13 SNX19 SNX29 SNX31 SOCS1
SOCS6 SOHLH2 SORBS1 SORCS3 SOS1 SOX6 SOX9 SP140L SPATA24 SPG21 SPINK4 SPOCK2 SPP2 SPRY1 SPRY4 SPSB1 SPTBN5 SPTLC1 SRCIN1 SRRM3 SRRM4 SSBP2 SST ST3GAL1 ST3GAL2
ST6GAL2 ST8SIA1 ST8SIA2 STAM STARD3NL STARD4 STC1 STIM2 STK17A STK39 STRADA STRADB STT3B STXBP1 STXBP5L STXBP6 SUB1 SUCLA2 SUCLG2 SUMF2 SUMO1 SUPT3H SV2B SV2C SVIP
SYCP1 SYCP2L SYN3 SYNE2 SYNJ2 SYT14 SYT4 SYT7 SYTL3 TACO1 TACR1 TACR3 TARP TASP1 TBC1D10B TBC1D5 TBCEL TBL1XR1 TBPL2 TBX3 TBX5 TBXAS1 TC2N TCEA3 TCF7
TCP11 TDG TDRD12 TECRL TEKT3 TEX15 TEX9 TFAP2C TFF3 TFG TGFB3 TGFBR2 THAP1 THBS1 THBS4 THEMIS THTPA TICAM1 TIFA TIMP2 TIMP4 TKTL2 TLE3 TLE4 TM9SF4
TMC3 TMCO5A TMEM100 TMEM117 TMEM120B TMEM126B TMEM132B TMEM132C TMEM132E TMEM170B TMEM174 TMEM18 TMEM209 TMEM212 TMEM26 TMEM39A TMEM39B TMEM41A TMEM53 TMEM65 TMEM72 TMPPE TMPRSS13 TMPRSS2 TMPRSS5
TMT1A TMX1 TMX3 TNFAIP3 TNFAIP8 TNFRSF1B TNFRSF21 TNFRSF8 TNFSF11 TNIK TNS1 TOM1L1 TOX TOX2 TP63 TPO TPRG1 TPX2 TRA2B TRAF1 TRAF3 TRAF6 TRAP1 TRAPPC9 TRH
TRIB1 TRIB2 TRIM14 TRIM24 TRIM55 TRIM62 TRIM8 TRIP10 TRPM1 TRPM3 TRPM8 TSHZ1 TSN TSPAN5 TSPYL6 TTC13 TTC28 TTC39B TTLL7 TTPAL TUBG2 TUSC3 TWIST2 UBE2D3 UBE2E2
UBE2E3 UBE2G1 UBE2G2 UBE2K UBE2V2 UBE2W UBE3C UBR2 UBXN2B UCK2 UEVLD UGT3A2 UNC119 UNC13A UNC13C UNC5CL USP24 USP49 UTP6 UTRN VAMP5 VAPA VAV3 VPS13A VPS13C
VPS26B VPS33B VPS45 VPS4A VRK1 VWA3A VWA3B VWDE WASF1 WASF2 WBP2 WDR1 WDR36 WDR37 WDR7 WDR70 WNT3 WNT5B WSB1 WT1 WWOX XCR1 XIRP2 XKR6 XKR7
XPO4 XPO6 XPR1 XYLB XYLT1 YIPF5 YPEL5 YTHDF2 ZBTB17 ZBTB34 ZBTB41 ZBTB7A ZCCHC14 ZDHHC20 ZFAND3 ZFAND6 ZFP36L1 ZFPM2 ZFYVE26 ZNF263 ZNF274 ZNF277 ZNF347 ZNF385D ZNF438
ZNF445 ZNF45 ZNF474 ZNF493 ZNF534 ZNF562 ZNF573 ZNF578 ZNF608 ZNF613 ZNF641 ZNF667 ZNF678 ZNF707 ZNF74 ZNF746 ZNF747 ZNF765 ZNF780A ZNF829 ZNF843 ZPLD1 ZRANB2 ZSCAN5A

Gene list: PRDM14 20953172 ChIP-Seq ESCs Human
Study: PMID:20953172
